Organism: Xenopus laevis
Source: Alliance of Genome Resources disease annotations
Evidence codes: IEA electronic annotation

Associated genes (10):
- elp1.S (elongator acetyltransferase complex subunit 1S homeolog): implicated via orthology, IEA based on ELP1 (Hsa)
- fbn1.L (fibrillin 1 L homeolog): implicated via orthology, IEA based on FBN1 (Hsa)
- fbn1.S (fibrillin 1 S homeolog): implicated via orthology, IEA based on FBN1 (Hsa)
- fbn2.L (fibrillin 2 (congenital contractural arachnodactyly) L homeolog): implicated via orthology, IEA based on FBN2 (Hsa)
- fbn2.S (fibrillin 2 (congenital contractural arachnodactyly) S homeolog): implicated via orthology, IEA based on FBN2 (Hsa)
- rin2.L (Ras and Rab interactor 2 L homeolog): implicated via orthology, IEA based on RIN2 (Hsa)
- rin2.S (Ras and Rab interactor 2 S homeolog): implicated via orthology, IEA based on RIN2 (Hsa)
- slc10a7.L (solute carrier family 10 member 7 L homeolog): implicated via orthology, IEA based on SLC10A7 (Hsa)
- slc10a7.S (solute carrier family 10 member 7 S homeolog): implicated via orthology, IEA based on SLC10A7 (Hsa)
- tph1.L (tryptophan hydroxylase 1 L homeolog): implicated via orthology, IEA based on TPH1 (Hsa)

Further genes annotated to more specific terms (12):
selenon.L, slc6a9.L, trpv4.L, dhrs3.L, flnb.L, slc6a9.S, dhrs3.S, trpv4.S, selenon.S, pax7.S, pax7.L, fkbp14.L

Disease: scoliosis
A bone structure disease characterized by an appreciable lateral deviation in the normally straight vertical line of the spine.
Identifier: DOID:0060249
Synonyms: scolioses
Parent terms: is a bone structure disease; is a Spinal Curvatures
Child terms with annotated genes: idiopathic scoliosis (2); craniosynostosis-scoliosis syndrome (2); congenital myopathy 19 (2); spondylocarpotarsal synostosis syndrome (1); rigid spine muscular dystrophy 1 (2); parastremmatic dwarfism (2); Kyphoscoliosis (1)
